ZNF397 (zinc finger protein 397)
Homo sapiens, ChEA3 tissue library, cervix

Content: genes co-expressed with the factor in samples of this tissue

Co-expressed genes (300):
PARD6B, GPALPP1, TNFRSF13C, PGBD4, MTHFD2P1, DPPA4, SYT14, KLLN, RP11-93O17.2, TTC39C, ZNF268, CRX, GDPGP1, TCEANC2, TRIM72, RP11-503N18.5, PCDHB1, GPATCH2, ZNF320, CNR2, ZNF506, PLCE1, RSKR, SULT1A1, HNRNPA1P54,
SLC15A1, RP11-490D19.11, AC079907.1, OR7E5P, OR8X1P, PPBPP1, RP1-276J11.3, RP11-453N3.7, RP11-757O6.7, RP11-962G15.2, RP11-98H4.1, RP4-562D20.2, SNX3P1Y, YPEL5P3, ZNF114P1, RPL21P38, ALG14, OR13C4, GABBR2, MTND2P18, OR5J1P, RNASE12, RP11-505K1.1, AC004062.2, AC005255.6,
BMP15, KRTAP9-9, OR2AJ1, OR2M1P, OR4D10, OR52S1P, OR52Z1, OR5AS1, OR6Y1, REG1CP, RP11-1081L13.5, RP11-432M8.20, RP11-736K12.1, RP11-74D3.2, RPL7AP72, ABHD17AP9, AGGF1P4, AL050303.12, AP006288.1, BNIP3P6, CH17-184J24.5, CH17-60O17.4, EI24P1, ELL2P4, FAM218BP,
FTLP16, GSTA12P, GZMOP, HNRNPDP2, JCHAINP1, IGLVIV-53, IL25, KIR3DL1, KRTAP10-11, KRTAP8-1, MARK2P10, MRPL57P6, MS4A13, MTCO3P41, MTND4LP31, MTND4P18, NANOGP3, OR4A5, OR4A50P, OR4C13, OR4K5, OR4R2P, OR51N1P, OR52E1, OR5AK3P,
OR5D17P, OR5I1, OR5M13P, OR9K2, RARRES2P3, RARRES2P7, RP1-21P18.1, RP1-57E3.1, RP11-104C4.2, RP11-167P23.2, RP11-179G8.1, RP11-192B18.1, RP11-21C4.5, RP11-272M24.2, RP11-313I2.6, RP11-321E2.11, RP11-323K10.1, RP11-368M16.8, RP11-390F10.3, RP11-408E1.1, RP11-40H19.1, RP11-497J7.1, RP11-541H12.1, RP11-560L11.1, RP11-569H17.1,
RP11-56P9.6, RP11-56P9.8, RP11-707M1.9, RP11-93B21.1, RP11-97F8.1, RP13-147D17.1, RP3-437C15.2, RP4-801G22.2, RP5-926E3.1, RP6-60B16.1, RPEP5, RPS14P7, TRAV8-7, TRIM51CP, UBA52P9, UBE2V1P11, VN1R33P, VN1R68P, BOD1P2, BSPH1, CTD-2355J17.2, CTD-2535P7.2, FTLP4, MTCO2P23, MTND1P29,
OR4A12P, OR4A16, OR4C46, OR4X7P, OR52E4, OR5BM1P, OR5D3, OR5H2, OR5H5P, RBPJP5, RBPJP7, RP11-164O23.5, RP11-213N20.1, RP11-359P14.3, RP11-359P18.5, RP11-453D21.1, RP11-496B10.1, RP11-5P18.3, RP11-603B13.1, RP11-812D23.1, RP11-90K18.1, TRAJ58, TTTY25P, AC112220.2, AC135999.2,
CRYGEP, CTD-2020P22.1, CYP2C61P, EEF1A1P37, FAM166AP5, FGFR3P1, FTH1P14, GPN3P1, HAUS1P3, HNRNPDLP1, IGLC4, KRTAP10-9, KRTAP27-1, LARP7P1, LCE3B, LCE6A, LRRC30, MAGEA13P, MAGEB4, MED28P5, MTND6P13, NIP7P1, OR10G7, OR10J8P, OR14A16,
OR2AI1P, OR4A15, OR4A43P, OR4A9P, OR4C2P, OR4E2, OR51A3P, OR51G1, OR56A3, OR5BN2P, OR6C66P, OR6K2, OR6K3, OR6K5P, OR6R1P, OR6U2P, PRAMEF9, PRSS58, RAC1P8, RP1-52J10.9, RP11-102D18.1, RP11-1082I11.2, RP11-109E12.4, RP11-111A24.1, RP11-134C1.1,
RP11-163O19.1, RP11-169E6.3, RP11-219H23.2, RP11-279O22.1, RP11-347H15.1, RP11-357E16.1, RP11-366M4.8, RP11-432M8.21, RP11-448N11.1, RP11-476I15.6, RP11-552J9.6, RP11-56P9.4, RP11-598D12.1, RP11-632K21.7, RP11-701P16.3, RP11-713P14.1, RP11-715G15.2, RP4-552O12.1, RP5-1136G13.1, SLC20A1P3, STARP1, TRIM60P16, USP17L12, USP17L19, WARS2P1,
AARS1P1, ABC12-47043100G14.2, ABC9-43961700F1.1, ABCB10P1, ABHD17AP8, AC002127.2, AC004386.3, AC004866.1, AC005042.1, AC005176.3, AC005357.1, AC005626.3, AC006070.12, AC006133.3, AC006133.7, AC006328.1, AC006335.10, AC006335.6, AC006366.3, AC006390.4, AC006445.1, AC006499.9, AC006987.5, AC006989.2, AC007115.3,
AC007274.2, AC007274.5, AC007322.1, AC007322.3, AC007322.5, AC007322.7, AC007742.3, AC007967.3, AC007967.4, AC008173.1, AC008622.1, AC008641.1, AC008746.10, AC008984.5, AC009121.1, AC009161.1, AC009237.13, LINC03052, AC009237.4, AC009237.5, AC009237.6, AC009491.1, AC009491.2, AC009494.3, AC009892.2
